# PMC4618091 F2

Organism: Homo sapiens
Source: Enrichr library PFOCR Pathways 2023
Set type: genes read from a pathway figure of a published paper
Resource: https://pfocr.wikipathways.org/

Genes (10):
CYP7A1, HSD3B7, CYP7B1, CYP17A1, CYP27A1, CYP21A2, CYP11A1, CYP11B2, CYP11B1, CYP21A1

Study: PMC4618091
